Set: anemia
Organism: Homo sapiens
Source: Enrichr library OMIM Disease
Set type: genes associated with a disease
Resource: http://www.omim.org/downloads

Genes (61):
- FANCE (FA complementation group E)
- GPX1 (glutathione peroxidase 1)
- PFKL (phosphofructokinase, liver type)
- FANCL (FA complementation group L)
- IRF1 (interferon regulatory factor 1)
- SEC23B (SEC23 homolog B, COPII component)
- ALAS2 (5'-aminolevulinate synthase 2)
- GSS (glutathione synthetase)
- BRCA2 (BRCA2 DNA repair associated)
- TERC (telomerase RNA component)
- GATA1 (GATA binding protein 1)
- DHFR (dihydrofolate reductase)
- AMN (amnion associated transmembrane protein)
- AK1 (adenylate kinase 1)
- TMPRSS6 (transmembrane serine protease 6)
- RPS7 (ribosomal protein S7)
- HBA2 (hemoglobin subunit alpha 2)
- GCLC (glutamate-cysteine ligase catalytic subunit)
- TF (transferrin)
- HBB (hemoglobin subunit beta)
- GSR (glutathione-disulfide reductase)
- ABCB7 (ATP binding cassette subfamily B member 7)
- SPTB (spectrin beta, erythrocytic)
- FANCD2 (FA complementation group D2)
- TERT (telomerase reverse transcriptase)
- IFNG (interferon gamma)
- PALB2 (partner and localizer of BRCA2)
- RPL5 (ribosomal protein L5)
- PUS1 (pseudouridine synthase 1)
- FANCF (FA complementation group F)
- NT5C3A (5'-nucleotidase, cytosolic IIIA)
- FANCB (FA complementation group B)
- GLRX5 (glutaredoxin 5)
- RPL11 (ribosomal protein L11)
- FANCC (FA complementation group C)
- SLEH1 (systemic lupus erythematosus with hemolytic anemia 1)
- SLC2A1 (solute carrier family 2 member 1)
- COX4I2 (cytochrome c oxidase subunit 4I2)
- HK1 (hexokinase 1)
- CDAN1 (codanin 1)
- MTRR (5-methyltetrahydrofolate-homocysteine methyltransferase reductase)
- SLC11A2 (solute carrier family 11 member 2)
- DBA2 (Diamond-Blackfan anemia 2)
- CUBN (cubilin)
- G6PD (glucose-6-phosphate dehydrogenase)
- TPI1 (triosephosphate isomerase 1)
- HBA1 (hemoglobin subunit alpha 1)
- RPS19 (ribosomal protein S19)
- FANCG (FA complementation group G)
- FANCI (FA complementation group I)
- FANCM (FA complementation group M)
- GPI (glucose-6-phosphate isomerase)
- BPGM (bisphosphoglycerate mutase)
- RPL35A (ribosomal protein L35a)
- SLC19A2 (solute carrier family 19 member 2)
- BRIP1 (BRCA1 interacting DNA helicase 1)
- KIF23 (kinesin family member 23)
- RHAG (Rh associated glycoprotein)
- FANCA (FA complementation group A)
- RPS17 (ribosomal protein S17)
- RPS24 (ribosomal protein S24)
